Organism: Homo sapiens
Source: Harmonizome dataset Pathway Commons Protein-Protein Interactions
Set type: interacting protein
Association: protein-protein associations from low-throughput or high-throughput protein-protein interaction data
Measurement: association by data aggregation

Genes (43):
- ALB (albumin)
- APOA1 (apolipoprotein A1)
- APOC1 (apolipoprotein C1)
- BAMBI (BMP and activin membrane bound inhibitor)
- CACNA2D2 (calcium voltage-gated channel auxiliary subunit alpha2delta 2)
- CHMP4C (charged multivesicular body protein 4C)
- CKAP2 (cytoskeleton associated protein 2)
- CLU (clusterin)
- CTR9 (CTR9 component of Paf1/RNA polymerase II complex)
- FGA (fibrinogen alpha chain)
- FKBP1A (FKBP prolyl isomerase 1A)
- FN1 (fibronectin 1)
- GTPBP3 (GTP binding protein 3, mitochondrial)
- HRAS (HRas proto-oncogene, GTPase)
- IGHA1 (immunoglobulin heavy constant alpha 1)
- IGLC1 (immunoglobulin lambda constant 1)
- KRT1 (keratin 1)
- KRT10 (keratin 10)
- KRT14 (keratin 14)
- KRT9 (keratin 9)
- MAP3K7 (mitogen-activated protein kinase kinase kinase 7)
- MAP3K7CL (MAP3K7 C-terminal like)
- MTREX (Mtr4 exosome RNA helicase)
- NRAS (NRAS proto-oncogene, GTPase)
- PARD3 (par-3 family cell polarity regulator)
- PLG (plasminogen)
- PNMA1 (PNMA family member 1)
- PRSS3 (serine protease 3)
- QTRT2 (queuine tRNA-ribosyltransferase accessory subunit 2)
- RRAS (RAS related)
- SERPIND1 (serpin family D member 1)
- SERTAD3 (SERTA domain containing 3)
- SMAD1 (SMAD family member 1)
- SMAD2 (SMAD family member 2)
- SMAD3 (SMAD family member 3)
- SMAD9 (SMAD family member 9)
- SPEF2 (sperm flagellar and cilia associated 2)
- TBC1D19 (TBC1 domain family member 19)
- TF (transferrin)
- TGM4 (transglutaminase 4)
- TIAM1 (TIAM Rac1 associated GEF 1)
- TTR (transthyretin)
- UNC79 (unc-79 subunit of NALCN channel complex)

Set: GDF10
growth differentiation factor 10. The protein encoded by this gene is a member of the bone morphogenetic protein (BMP) family and the TGF-beta superfamily. This group of proteins is characterized by a polybasic proteolytic processing site which is cleaved to produce a mature protein containing seven conserved cysteine residues. The members of this family are regulators of cell growth and differentiation in both embryonic and adult tissues. Studies in mice suggest that the protein encoded by this gene plays a role in skeletal morphogenesis. [provided by RefSeq, Jul 2008] (NCBI Entrez Gene Database, 2662)
Link: http://www.ncbi.nlm.nih.gov/gene/2662
